Transcription factor: MYOD1 (myogenic differentiation 1)
Species: Homo sapiens
Database: ChEA3, Enrichr query co-occurrence library
Content: the 300 genes that most often appear with the factor in gene lists submitted for enrichment analysis

Co-occurring genes (297):
MYOG CDKN1A FOS EGR1 MYC JUN ESR1 MYF6 ACTA1 ATF3 NCOA3 ACTC1 NR5A1 CEBPA BHLHE40 RUNX1 TINAGL1 CACNA1A DLEC1 PPARG PITX2 PAX7 CEBPB IGF2 WT1
SMAD3 KLF4 RARA PTP4A3 SLC6A2 SOX9 ANK1 CACNG1 BCL6 DES AKR1B1 DUSP29 ANKRD1 STAT3 KLHL40 HOOK2 EGR2 VGLL2 GATA3 MYL1 CACNA1S CAV3 AURKB ACTN2 MRTFA
TBX15 DDR2 GATA2 MYF5 MYBPH CCND1 MYB CSTB IGFBP5 EGFR NR4A1 JUNB FGFR1 GATA4 SERPINB8 MEF2C SOX2 TNNC2 TCF7L1 MYOM2 ZBTB16 ETS1 GATD3 HSPB1 CHRNA1
FOXD3 NR2F2 OSER1 GFI1 PAX3 LEF1 HIF1A BMAL1 PAX5 EBF1 FOXO3 EN1 FOXA2 FOXO1 RYR1 KLF5 NOTCH1 TNNT3 COMP CCN2 RRAD FOXA1 PAX6 MAF SP1
CEBPD SOX17 SREBF1 KCNH4 SOCS3 E2F1 PCDHGA5 PLPPR3 CCN1 JUND LPAR1 CSRP3 COL1A1 TNNI2 CXCL12 FOXG1 CXCL10 KHSRP VDR TWIST1 SIX1 GADD45G DDIT4L PKN1 LGALSL
NGFR NFKB1 TBX3 TNNI1 TNNT1 FOSB IRF8 MYH3 MAFB COL1A2 DLK1 KCNC1 POPDC1 FOXC2 TP53 TBX5 SHISA2 TFAP2A ESRRG HHAT TNNT2 TAL1 HSPB8 MYCN GADD45A
ONECUT1 MYH8 CXCR4 CASQ2 ID3 PITX1 GDNF CHRND PXDN MEIS1 RUNX2 SERPINE1 EEF1A2 RXRG OBSCN EPAS1 CDX2 RBFOX1 LBX1 EFNA2 STAT1 THBS1 IRX3 FST IRS1
KLHL41 SNAI1 NANOS1 NFIX NFIL3 KDR NPPC MYL2 FOSL2 CRYAB HIC1 FLNC LMNA DUSP12 RELA NFATC1 MSC DDIT4 PPARA NR3C1 NR4A2 ALX4 TFAP2C NR4A3 MYH7
CD44 TRIM63 PPARGC1A HOXA9 PPP1R27 SRF LRIG1 CCND2 PROX1 LOXL2 TAC1 ISL1 PAX1 CAV1 ATP2A1 AKT1 BDNF FZD9 NCOR2 FHL2 TTN MYLK2 OLIG2 HNF4A FOXL1
SOCS2 NEUROG1 TCF7L2 NFE2L2 NFATC2 LGALS3 FN1 MECOM TEAD1 XIRP1 ZIC1 LGALS12 FOXC1 SMAD2 INSM1 CKM ARPP21 GLI2 GBX2 NEUROD1 RXRA G0S2 HOXD9 FGFR2 MYL11
DPYSL2 HAND1 VEGFA LPL SIM2 TGIF1 TNC CXXC1 MUSK LOXL1 BRCA1 SOX11 PAX2 PSMA7 PENK HOOK1 RUNX3 MSX1 TNNI3 BMP4 ETS2 BCL2 HJV TRAF3 SOX1
IGF1 IGFBP3 NRN1 ZEB1 TFAP2B STAT5A ID1 ACHE GC GSC NR5A2 IL6 UBC PDK4 KLF2 TBX1 SPI1 CA3 APOE CPEB1 PGR PRRX1
